Organism: Homo sapiens
Source: Enrichr library Rare Diseases GeneRIF Gene Lists
Set type: genes associated with a disease
Resource: https://www.ncbi.nlm.nih.gov/gene/about-generif

Genes (16):
- ARID1B (AT-rich interaction domain 1B)
- ERCC2 (ERCC excision repair 2, TFIIH core complex helicase subunit)
- FLG (filaggrin)
- FLG2 (filaggrin 2)
- GJB3 (gap junction protein beta 3)
- GJB4 (gap junction protein beta 4)
- KRT1 (keratin 1)
- KRT10 (keratin 10)
- KRT2 (keratin 2)
- KRT8 (keratin 8)
- KRT9 (keratin 9)
- KRTAP5-1 (keratin associated protein 5-1)
- SLC27A4 (solute carrier family 27 member 4)
- TGM1 (transglutaminase 1)
- TGM5 (transglutaminase 5)
- TTC7A (tetratricopeptide repeat domain 7A)

Gene set: Bullous erythroderma ichthyosiformis congenita of Brocq
